ZNF665 (zinc finger protein 665)
Homo sapiens, ChEA3 tissue library, fibroblast

Content: genes co-expressed with the factor in samples of this tissue

Co-expressed genes (300):
IKZF3, RP5-1000K24.2, TCF23, FAM221A, YWHAQP5, AC156455.2, ZNF793, PLIN5, FCAR, VAV1, FAM227A, HAMP, RPS6KA5, SPN, NCMAP, CCL22, RP11-307A17.2, AC016712.1, CEACAM22P, CATSPERG, MPIG6B, ZNF713, C2orf81, MTND1P10, LRG1,
SLC26A8, FCRL2, RP11-44F14.1, KIR3DX1, ZBTB8B, IL10, ZNF383, FBXW10, PIGR, CFAP97D1, ARL11, NOTCH4, TNFRSF9, DRC8, ZNF556, TSLIG3C, HELB, ABCA13, PCDHA4, ZC3H12D, WNT9B, ODCP, RP11-382D8.5, NOS1, FAM9C,
AC110926.4, C5AR1, ACOT11, ZNF674, SEC14L4, CFAP92, CTCFL, GP2, PSPN, VENTXP4, CLEC7A, MTCO1P25, RRN3P1, KLRD1, CA5A, HERC2P5, PRR19, HERC2P8, TMEM105, TMEM266, CEACAM1, CNKSR3, BNIP3P28, SV2C, RP11-153M7.3,
SLFN12L, ATP6V0D2, AL353898.1, PRRG4, PCDHB11, ZNF169, RP5-1198O20.5, SLC13A5, CYP17A1, STMND1, CATIP, TAF8, MPV17L, TRIM73, EYS, MEFV, NLRP12, GYG2P1, RP11-74M13.4, COL28A1, SGK3, LAIR1, RPS6P20, CARD14, CHST6,
RP11-231P20.2, CTC-281F24.3, ELMO1, INGX, PDE6A, MAB21L3, ETF1P2, TCERG1L, CYP1A2, RP1L1, FAM153B, RASSF6, CAPS, SULT2A1, ACSM3, DNAAF1, RP11-586D19.1, MS4A7, C4orf36, PPP5D1P, CCDC88B, TBC1D27P, MRPS17P1, MCF2L2, LRRC57,
MYLK3, FRRS1L, RP11-551L14.4, SYTL1, RSPH10B, ZNF587, SH2D3A, CLEC3A, CRTAM, CFAP69, SLC52A1, CD28, LRMDA, B3GNT6, ATP1A4, RSPH10B2, GGT6, CR1, DNAH2, SLC1A6, SPACA6, ABHD1, AC012454.4, WDR97, METTL2B,
NUCLEOLINP1, CFAP221, KCNB1, CYP2B7P, CRX, CTB-167G5.6, IYD, MYO1F, PINLYP, OPRD1, NIBAN3, RP11-58E21.1, ZNF396, CCDC198, C4BPB, RP5-961K14.2, CCNB3P1, SERPINA10, SLC36A2, ADGRG2, GFI1B, MDS2, EPB41L4A, LRTOMT, RP11-644F5.10,
RNF222, TOGARAM2, KCNJ14, SPATA6L, INPP5B, AGXT, SLC14A2, MAP3K15, MLXIPL, ZNF440, RNF125, KLK10, ACSL6, RP11-339B9.1, SULT2B1, HTN3, PTPN7, DIRAS2, IAPP, GLRA3, RGR, ZNF283, AC063976.7, PKD1L2, ATP10B,
ANKRD45, ZNF835, TERB1, TTYH1, RP11-362F19.2, CFAP107, ZNF562, TNFSF14, RP11-583F2.1, PRAM1, CCDC125, ZBTB25, NOS2P3, RP11-515E23.1, ACKR2, PKD2L2, AGMAT, SCAND2P, FAM9B, CD22, VSIG1, ZNF382, C2orf92, AARD, SEPTIN7P2,
NYAP2, PTCHD1, ZNF766, FBXW12, NLRC3, PCDHGA8, CYP4F8, SACK1F, DUOX1, HINFP, SIDT1, RCSD1, BORCS8, SCN3B, RIMS2, OTUD6A, BICDL1, RASGRP3, MKRN9P, TASL, SENP7, CTB-134H23.3, ZIK1P1, DMC1, SLC47A1,
STAP2, GABPB2, GPR12, CA6, PGM5P2, CABP4, CCDC122, CD84, ZNF321P, ZNF157, MANSC1, DHODH, RP11-346I3.2, ACOXL, CIBAR1P2, PSMD10P2, POU2AF1, ZNF785, AC005281.1, IARS2P1, PLEKHD1, OPRM1, CRYBB2P1, FUT6, MDM4,
SDR42E1, GPR141, FER1L5, TAS2R4, MAST1, OLA1P2, XKR9, MZB1, NUGGC, ANKLE1, KCNA7, CYP27C1, RP11-809N15.3, RPS6KL1, CCDC200, ZFP14, SPIB, TMEM212, SNX29P2, L2HGDH, FRMD4B, GNG4, ZNF844, ZNF154, ZNF843
